GO term: rRNA processing
Species: Sus scrofa
Database: Gene Ontology annotations
Description: Any process involved in the conversion of a primary ribosomal RNA (rRNA) transcript into one or more mature rRNA molecules.
Identifier: GO:0006364
Parent terms: is a RNA processing; is a rRNA metabolic process; part of ribosome biogenesis
Child terms with annotated genes: rRNA modification (31); maturation of 5.8S rRNA (40); maturation of LSU-rRNA (31); endonucleolytic cleavage of tricistronic rRNA transcript (SSU-rRNA, 5.8S rRNA, LSU-rRNA) (21); maturation of 5S rRNA (1); rRNA 5'-end processing (5); maturation of SSU-rRNA (53); rRNA 3'-end processing (15)
Aspect: biological process
Evidence codes: IBA biological aspect of ancestor; IEA electronic annotation; ISS sequence or structural similarity

Genes annotated directly (1):
- RPL27 (ribosomal protein L27): involved in, ISS; IEA

Genes annotated directly: involved in, IEA; IBA (5):
UTP15 UTP14A WDR36 IMP4 ESF1

Genes annotated directly: involved in, IEA (53):
- ADNP2 (ADNP homeobox 2)
- BOP1 (BOP1 ribosomal biogenesis factor)
- BRIX1 (biogenesis of ribosomes BRX1)
- BUD23 (BUD23 rRNA methyltransferase and ribosome maturation factor)
- DCAF13 (DDB1 and CUL4 associated factor 13)
- DDX27 (DEAD-box helicase 27)
- DIMT1 (DIM1 rRNA methyltransferase and ribosome maturation factor)
- DIS3 (DIS3 homolog, exosome endoribonuclease and 3'-5' exoribonuclease)
- DROSHA (drosha ribonuclease III)
- ERI1 (exoribonuclease 1)
- EXOSC3 (exosome component 3)
- FBL (fibrillarin)
- FBLL1 (fibrillarin like rRNA 2'-O-methyltransferase 1)
- FTSJ3 (FtsJ RNA 2'-O-methyltransferase 3)
- GEMIN4 (gem nuclear organelle associated protein 4)
- HEATR1 (HEAT repeat containing 1)
- LAS1L (LAS1 like ribosome biogenesis factor)
- MPHOSPH10 (M-phase phosphoprotein 10)
- MRM3 (mitochondrial rRNA methyltransferase 3)
- MTREX (Mtr4 exosome RNA helicase)
- MYG1 (MYG1 exonuclease)
- NOP2 (NOP2 nucleolar protein)
- NVL (nuclear VCP like)
- PASK (PAS domain containing serine/threonine kinase)
- PDCD11 (programmed cell death 11)
- PIN4 (peptidylprolyl cis/trans isomerase, NIMA-interacting 4)
- POP7 (POP7 homolog, ribonuclease P/MRP subunit)
- PPAN (peter pan homolog)
- PWP1 (PWP1 homolog, endonuclein)
- REXO4 (REX4 homolog, 3'-5' exonuclease)
- RNase_MRP
- RPF1 (ribosome production factor 1 homolog)
- RPF2 (ribosome production factor 2 homolog)
- RPL26 (ribosomal protein L26)
- RPL35A (ribosomal protein L35a)
- RPL7 (ribosomal protein L7)
- RPS28 (ribosomal protein S28)
- RRP1 (ribosomal RNA processing 1)
- RRP15 (ribosomal RNA processing 15 homolog)
- RRP1B (ribosomal RNA processing 1B)
- RRP36 (ribosomal RNA processing 36)
- RRP8 (ribosomal RNA processing 8)
- RRP9 (ribosomal RNA processing 9, U3 small nucleolar RNA binding protein)
- SBDS (SBDS ribosome maturation factor)
- TBL3 (transducin beta like 3)
- TFB1M (transcription factor B1, mitochondrial)
- TSR3 (TSR3 ribosome maturation factor)
- UTP11 (UTP11 small subunit processome component)
- UTP18 (UTP18 small subunit processome component)
- UTP20 (UTP20 small subunit processome component)
- UTP25 (UTP25 small subunit processome component)
- WDR55 (WD repeat domain 55)
- YBEY (ybeY metalloendoribonuclease)

Genes annotated directly: involved in, IBA (22):
PIH1D1 LOC100525613 NOL6 RPS27 NSUN2 A0A8W4F8S1 LOC110262272 POP4 DDX49 F1SV16 RPS27L IMP3 PELP1 MRTO4 EBNA1BP2 HNRNPM RPS7 A0A8W4FJT2 BYSL PIH1D2 NOP53 A0A5G2QJQ4

Genes annotated directly: involved in, IBA; IEA (6):
DDX47, LYAR, NSUN4, RRP7A, WDR18, WDR74

Complexes and other annotated entities (3):
- RNase MRP (ENSSSCG00025057786.1): involved in, IEA
- RNase MRP (ENSSSCG00005046185.1, ENSSSCG00030051318.1, ENSSSCG00060019132.1): involved in, IEA
- RNase MRP (ENSSSCG00015010236.1, ENSSSCG00050004170.1): involved in, IEA

Further genes annotated to more specific terms (103):
A0A286ZMZ7, A0A286ZYG1, A0A287A5G4, A0A287AJR4, A0A287ARH8, A0A287B0N5, A0A287B0X4, A0A287BJ29, A0A4X1TRA8, A0A5G2QBT0, A0A8D1HCE4, A0A8W4FC26, A0A8W4FJS7, A0A8W4FMS6, AATF, ABT1, ARID4B, BMS1, C1D, DDX18, DDX52, DDX54, DDX55, DHX37, DKC1,
EIF6, EMG1, ERI2, ERI3, EXOSC1, EXOSC10, EXOSC2, EXOSC4, EXOSC7, EXOSC8, EXOSC9, F1SUY3, FCF1, FDXACB1, GAR1, KRI1, MAK16, METTL15, METTL25B, MPHOSPH6, MRM1, MRM2, NAT10, NGDN, NHP2,
NOB1, NOC4L, NOL10, NOL11, NOL7, NOL9, NOP10, NOP14, NOP9, NSA2, NSUN5, NSUN6, PAK1IP1, PES1, POP1, PRKDC, PWP2, REXO1, REXO5, RIOK1, RIOK3, RPL35, RPL7A, RPL7L1, RPS13,
RPS16, RPS19, RPS21, RPUSD1, RPUSD2, RPUSD3, RPUSD4, RRS1, SART1, SDE2, SLX9, SRFBP1, TFB2M, TRMT112, TSR1, TSR2, URB1, UTP23, UTP3, UTP4, UTP6, WDR12, WDR3, WDR43, WDR46,
ZCCHC4, ZNHIT3, ZNHIT6
